Phenotype: normal histone H3-K9 methylation at heterochromatin domain during vegetative growth
Species: Schizosaccharomyces pombe
Database: PomBase single-locus phenotype annotations
Description: A cellular process phenotype observed in the vegetative growth phase of the life cycle in which methylation of lysine at position 9 of histone H3 at heterochromatin domains is normal (i.e. indistinguishable from wild type).
Identifier: FYPO:0003234
Synonyms: normal histone H3 K9 methylation at heterochromatin domain during vegetative growth; normal histone H3-K9 methylation at HOOD during vegetative growth; normal histone H3K9me at heterochromatin domain during vegetative growth; normal histone lysine H3 K9 methylation at heterochromatin domain during vegetative growth
Parent terms: is a normal histone H3-K9 methylation during vegetative growth

Genes whose perturbation gives this phenotype (2):
- hht3 (histone H3 h3.3): hht3-K9M,K14R (amino_acid_mutation, Not assayed or wild type, Chromatin immunoprecipitation experiment) PMID:34010645
- set1 (histone H3-K4 methyltransferase Set1): set1delta (deletion, Chromatin immunoprecipitation experiment) PMID:12193658
